GO term: long-chain fatty acid import into cell
Species: Mus musculus
Database: Gene Ontology annotations
Description: The directed movement of a long-chain fatty acid from outside of a cell into a cell. This may occur via transport across the plasma membrane or via endocytosis. A long-chain fatty acid has an aliphatic tail containing 13 to 22 carbons.
Identifier: GO:0044539
Synonyms: long-chain fatty acid uptake
Parent terms: is a long-chain fatty acid transport; is a import into cell; is a lipid import into cell
Child terms with annotated genes: long-chain fatty acid import across plasma membrane (5)
Aspect: biological process
Evidence codes: IBA biological aspect of ancestor; IDA direct assay; IEA electronic annotation; IMP mutant phenotype; ISO sequence orthology

Genes annotated directly (11):
- Acsl1 (acyl-CoA synthetase long-chain family member 1): involved in, ISO
- Acsl3 (acyl-CoA synthetase long-chain family member 3): acts upstream of, ISO
- Cd36 (CD36 molecule): involved in, IMP PMID:17507371; IBA; IEA; ISO
- Fabp1 (fatty acid binding protein 1, liver): acts upstream of or within, IMP (has input oleate) PMID:14534295; IMP (occurs in hepatocyte; has input phytanic acid) PMID:15155724; IMP (occurs in hepatocyte) PMID:19285478
- Rps6kb1 (ribosomal protein S6 kinase B1): involved in, IMP PMID:28178239
- Slc27a1 (solute carrier family 27 (fatty acid transporter), member 1): involved in, IDA PMID:12235169; IMP (part of adipocyte; has input oleate) PMID:23024797; IDA PMID:7954810; IBA; 2 more
- Slc27a2 (solute carrier family 27 (fatty acid transporter), member 2): acts upstream of, ISO | involved in, IBA
- Slc27a4 (solute carrier family 27 (fatty acid transporter), member 4): involved in, IDA (has input oleate; occurs in muscle cell) PMID:21750264; IMP (part of adipocyte; has input oleate) PMID:23024797; IDA (has input oleate) PMID:24503477; IBA; 2 more
- Slc27a5 (solute carrier family 27 (fatty acid transporter), member 5): involved in, IBA
- Slc27a6 (solute carrier family 27 (fatty acid transporter), member 6): involved in, IBA
- Spx (spexin hormone): involved in, ISO

Further genes annotated to more specific terms (2):
- Abcc1 (ATP-binding cassette, sub-family C member 1)
- Slc2a1 (solute carrier family 2 (facilitated glucose transporter), member 1)
